# TG(16:0/18:4(6Z,9Z,12Z,15Z)/20:2n6)

Organism: Homo sapiens
Source: Harmonizome dataset HMDB Metabolites of Enzymes
Set type: metabolite
Association: protein-metabolite associations by manual literature curation
Measurement: association by literature curation

Genes (34):
- APOA5 (apolipoprotein A5)
- CPT1B (carnitine palmitoyltransferase 1B)
- LPL (lipoprotein lipase)
- APOA4 (apolipoprotein A4)
- LIPG (lipase G, endothelial type)
- SLC27A1 (solute carrier family 27 member 1)
- LIPA (lipase A, lysosomal acid type)
- CPT1A (carnitine palmitoyltransferase 1A)
- PNLIPRP1 (pancreatic lipase related protein 1)
- PNLIP (pancreatic lipase)
- P4HB (prolyl 4-hydroxylase subunit beta)
- PNPLA3 (patatin like domain 3, 1-acylglycerol-3-phosphate O-acyltransferase)
- CEL (carboxyl ester lipase)
- APOB (apolipoprotein B)
- CES1 (carboxylesterase 1)
- APOE (apolipoprotein E)
- MGLL (monoglyceride lipase)
- DGAT2 (diacylglycerol O-acyltransferase 2)
- MOGAT1 (monoacylglycerol O-acyltransferase 1)
- PLB1 (phospholipase B1)
- MTTP (microsomal triglyceride transfer protein)
- APOC3 (apolipoprotein C3)
- CPT2 (carnitine palmitoyltransferase 2)
- DGAT1 (diacylglycerol O-acyltransferase 1)
- MOGAT2 (monoacylglycerol O-acyltransferase 2)
- APOA1 (apolipoprotein A1)
- CD36 (CD36 molecule (CD36 blood group))
- CETP (cholesteryl ester transfer protein)
- MOGAT3 (monoacylglycerol O-acyltransferase 3)
- LIPC (lipase C, hepatic type)
- PNLIPRP2 (pancreatic lipase related protein 2 (gene/pseudogene))
- LIPE (lipase E, hormone sensitive type)
- PNPLA4 (patatin like domain 4, phospholipase and triacylglycerol lipase)
- LIPF (lipase F, gastric type)

Link: http://www.hmdb.ca/metabolites/HMDB44516
